# dwfverfsvdasfcqsfdcasfcvsrgtaerfdscfd

Organism: Homo sapiens
Source: Enrichr library Enrichr Users Contributed Lists 2020
Set type: gene lists contributed by users
Resource: https://maayanlab.cloud/Enrichr

Genes (265):
A4GALT, ABCC12, ABCG2, ABCG5, ABCG8, ABI3BP, ABO, ACO1, ACYP2, ADGRF1, ADGRG6, AGMO, AHNAK, ALDH1A3, ANKDD1B, ANKRD37, ANXA1, APH1B, APOD, APOL6, AQP9, ARG1, ARHGAP20, ARMC3, ARRDC3,
ARRDC4, ASB16, ASPRV1, B4GALT1, BACE1, BARX2, BCAR3, BCO1, BFSP1, BNIPL, C1QTNF12, C2CD4C, CASQ2, CAVIN3, CBL, CCDC80, CD14, CDKN2A, CDKN2B, CHMP2A, CHP2, CITED2, CKMT2, CLDN8, CLEC3B,
CLIP4, CLU, CNNM1, COL10A1, CPN2, CRIP1, CRIP2, CTSE, CYB5R4, CYP2R1, DCST1, DIO3OS, DMBT1, DPT, DUSP5, EDN2, ENO3, ENPP2, ENTPD8, EPHX2, ERLN, F5, FABP6, FAM124A, FAM149A,
FAM181B, FBXO32, FFAR2, FHIT, GABRP, GATA5, GLIPR1, GLRX, GPRC5C, GPX7, GRAMD1B, GSDMD, GSN, HBEGF, HCFC1R1, HDAC9, HEBP1, HEG1, HHAT, HMGN3, HOXD12, HRH1, HSPA12A, HTRA4, IFNGR1,
IGIP, IKZF2, IL18RAP, IL34, IL7, ITGB6, ITGB8, JAML, JPH1, KALRN, KLHDC9, KRABD3, KRT13, KRT14, KRT36, KRT6A, KRT6B, KRT6C, LAMA3, LAMC2, LCA5L, LGALS3, LGALS4, LGALS7, LGALS7B,
LIX1L, LRRC61, LYPD8, LYVE1, MAGEH1, MAOB, MED12L, MEFV, MEG3, METTL24, MFAP3L, MGAT4A, MLH1, MNMIP1, MNS1, MTTP, MTUS2, MUC1, MXD1, MYCBPAP, MYL6, NCCRP1, NLRX1, NME6, NNMT,
NPY4R, NPY4R2, NT5C1A, NTF3, NXPE4, OLFM1, ONECUT2, OSMR, OTOP2, OTOP3, PAG1, PAQR5, PAQR6, PDE9A, PFDN1, PLA2G2D, PLA2G3, PLA2G4F, PLAUR, PLBD1, PMEPA1, PMP22, PPEF1, PPM1J, PPY,
PRDM1, PRDM5, PRNP, PRSS12, PRSS22, PTGFR, PTPN13, PTPRQ, PXYLP1, PYY, PYY3, RAB32, RASGEF1A, RASGRF1, RBP1, RDH16, RFTN2, RHBDL2, RHOC, RNF24, RNF26, ROBO2, RPL29, RPRM, RUSC1,
S100A10, S100A14, S100A16, S100G, SAA1, SAA2, SACK1C, SAMD5, SAT2, SDR16C5, SERPINB5, SH3GL3, SH3TC1, SLC16A11, SLC1A1, SLC35E4, SLC37A4, SLC45A3, SLC4A11, SLC60A1, SLC6A14, SLC6A8, SLC9A3, SMIM22, SORBS3,
SP110, SPECC1, STEAP4, STOX1, STRC, STRCP1, SUGCT, SYCN, SYT2, TDRD1, TFPI, TGM3, TGM4, THNSL2, TIMP1, TINAG, TM4SF4, TMCO6, TMEM121, TMEM140, TMEM174, TMEM236, TMEM25, TMEM37, TNIP3,
TNK2, TNNT2, TOGARAM2, TPPP, TRAPPC4, TRIM10, TRPM6, TRPV6, TSPAN32, TSPO, TTC22, UOX, USH1G, VEGFD, WFDC2
